mitochondrial myopathy and ataxia
Rattus norvegicus, Alliance of Genome Resources disease annotations

A mitochondrial DNA depletion syndrome characterized by cerebellar ataxia, congenital muscle involvement with histologic findings ranging from myopathic to dystrophic, and pigmentary retinopathy that has material basis in homozygous or compound heterozygous mutation in the MSTO1 gene on chromosome 1q22.

Identifier: DOID:0070750
Synonyms: mitochondrial myopathy-cerebellar ataxia-pigmentary retinopathy syndrome; MMYAT; MSTO1-related condition; MSTO1-related disorder
Parent terms: is a autosomal recessive disease; is a cerebellar ataxia; is a mitochondrial DNA depletion syndrome; is a mitochondrial myopathy
Evidence codes: IEA electronic annotation

Associated genes (1):
- Msto1 (misato mitochondrial distribution and morphology regulator 1): implicated via orthology, IEA based on MSTO1 (Hsa)
